# heavy chain immunoglobulin complex

Organism: Homo sapiens
Source: Harmonizome dataset COMPARTMENTS Text-mining Protein Localization Evidence Scores
Set type: cellular component
Association: protein-cellular component associations from automated text-mining of biomedical literature
Measurement: association by text-mining

A protein complex composed of two identical immunoglobulin heavy chains of the IgNAR isotype held together by disulfide bonds and lacking immunoglobulin light chains. (Gene Ontology, GO_0071762)

Genes (66):
IGHJ3 IGHV4-34 SLC3A2 IGHV3-9 IGHV1-69 EMC3 DHDH CA1 CD19 CD22 ERBB2 HLA-DQA2 HLA-DQA1 IGHV5-51 PAX5 NAT2 CD79A TECR HLA-DQB1 CD33 CD5 HLA-DQB3 CD7 CD200 CA2
PAX2 IGHV1-2 CDR1 SH3BP5 NAT1 MARS1 CA5A RNGTT CCND1 CD9 TFEB CA5B IGHV3-30 FUT4 SLC25A20 CA8 CA14 CD38 CA6 CA7 APRT DNTT CA13 SATB1 CA12
IL7 MFGE8 CD79B LYZ LTF STX2 SERPINA1 NRG1 RNASE3 ST8SIA2 CDK6 CD4 CA3 CXCL9 CA9 MYH9
